Organism: Homo sapiens
Source: miEAA, GO Annotations indirect mature

microRNAs (8):
- hsa-miR-181a-5p
- hsa-miR-186-5p
- hsa-miR-33a-3p
- hsa-miR-3646
- hsa-miR-3662
- hsa-miR-4307
- hsa-miR-4698
- hsa-miR-4719

microRNA set: NADH pyrophosphatase activity (GO:0035529)
